Organism: Homo sapiens
Source: Harmonizome dataset COMPARTMENTS Text-mining Protein Localization Evidence Scores
Set type: cellular component
Association: protein-cellular component associations from automated text-mining of biomedical literature
Measurement: association by text-mining

Genes (1648):
DNAH8, INS, CASP3, DECR1, BAX, SOD2, CAT, ALB, ACP3, CTSD, CASP9, AKT1, GUSB, PPARA, MGAM, MTOR, TF, GPX1, CALM2, CALM1, CALM3, GPX4, CTSB, GPX5, CASP8,
BCL2L1, GOT2, FTH1, TP53, FTL, GSTA1, HSPA4, CTSS, GSTA4, GSTA2, GSTA3, RYR1, PLN, ANXA5, PPARG, ALPP, ALPG, ALPL, ESR1, MDH1, CALR, GOT1, MDH2, CS, TXN,
XBP1, DDIT3, BECN1, PLA2G1B, EIF2S1, LAMP1, PARP1, AIFM1, TNF, CANX, TFRC, EIF2AK3, GCG, TSC2, GLB1, POMC, HK1, HLA-B, CSN1S1, ERN1, GAPDH, JUN, ATP12A, ATP4A, GSR,
G6PD, GBA1, DIABLO, CD4, ATF6, TTN, HSP90AA1, NR3C1, PGR, IDH2, NSF, SRC, ACO2, CASQ2, TNNT2, ATP11A, CASQ1, PTH, PYGM, PYGB, APAF1, PYGL, CTSL, MB, UCP2,
HSP90B1, ATP2A2, IGF1, EIF4E, ATF4, P4HB, HSPD1, MPO, TYR, HPGDS, PKM, NT5E, EGFR, LYZ, M6PR, KNG1, ATG5, UCP1, SYP, RNASEH2A, CYP2B6, TFAM, RYR2, EEF2, OGDH,
EIF4G1, IL1B, PKLR, ANK1, BCL2, LAMP2, CARD17P, HBA2, EEA1, XIAP, RPS6KB1, RPS6, GAA, HBA1, CHGA, TNFSF10, NOS3, AR, STIM1, TNNI3, UCP3, CA2, MAPK8, EIF4EBP1, FBP1,
MATK, INSR, LAP3, NDUFAB1, CYB5A, EEF1A1, GSTM2, NPPA, DNTT, PTGS2, TPM1, EPO, CFTR, SST, PFKM, HBB, ATG7, TSPO, LTF, CASR, HSPA5, GLUL, ELANE, REN, PRL,
BCL2L11, MAPT, PC, EPB41, CYP2E1, STAR, FASLG, HSPA8, CAST, NPC1, PLIN1, NGF, G6PC1, FASN, HPR, ACE, HRAS, PRKN, RIGI, CD63, PLA2G4A, HP, SCN2A, CAV1, ARF1,
SYN1, MAP2, MAP4, DNM1L, IL6, ARSA, PPIF, GLA, PPARD, FDX1, POLG, LEP, SYT1, PLIN2, TLR9, AGXT, RAC1, PRDX5, SQSTM1, IGF2R, NQO1, SLC8A1, MFN2, CRP, ORAI1,
NPR1, HEXA, PCK2, RAC3, HMOX1, ACR, PRNP, LDLR, NPS, CRAT, AOX1, ITPR1, CALCA, PLEK, GUCY2C, VWF, CDKN2A, PCK1, NFKBIA, MAP1LC3B, RAB3A, FN1, SMPD1, CDC42, APOE,
DNM2, IRS1, FURIN, ENDOG, ACHE, ADCY2, SEPTIN5, SPTB, FXN, PTEN, POR, SIRT1, HBD, GGT1, DMD, STX1A, GOLPH3, TG, CCK, ERBB2, ITPR3, TAC1, SULT1A1, IDUA, ARSH,
KAT5, F2, MAOB, RAB1A, ATP2A1, ACOX1, TH, SLC18A2, GAST, DLD, DHFR, PRF1, ARF6, RAB27A, HMGCR, APOB, STAT3, VDAC1, CCND1, OTC, TRH, HTT, GLS2, GNRH1, MAOA,
ACTG1, PIK3C3, EIF4B, FOS, RAC2, GLS, TLR4, AVP, NDUFA1, GSS, CA3, CTSA, EDN1, ULK1, RPS16, APP, SCP2, PTPN11, TSG101, LIPE, UGT1A9, VAPA, TSC1, CYP1A1, ATP5PO,
SIRT3, TGFB1, GJA1, ACTB, RAB1B, UGT1A4, UGT1A7, UGT1A5, CD79A, UGT1A10, UGT1A1, SNAP23, SLC25A17, AKR1B1, CTSC, EPS15, UGT1A8, SHMT1, CACNA1S, VCP, MT-ATP8, SCG2, SELP, ARF3, IL2,
CASP7, SRP54, SAR1A, TAPBP, B2M, CBL, PTPA, VCL, HEXB, PPA1, SREBF1, ALDH2, CHGB, CREB1, DAO, VAMP2, FADD, VPS4A, TLR7, ATG12, LMAN1, PSEN1, ODC1, CD34, RHO,
CASP2, HTRA2, SEC61A1, TLR3, CDSN, NPC2, CD36, PNPLA2, BIRC5, SCARB1, SCARB2, TGOLN2, PAPSS1, HSD3B1, CRYZ, LPL, PPIG, SELENOS, RAP2B, EIF2AK4, SULT1A4, CA4, DPP4, GPI, FKBP1A,
PPT1, BNIP3, CTSG, NEB, ICAM1, CTSH, GSK3B, RPL11, GNPAT, DBH, CP, KRAS, TOMM20, HBG2, RHEB, UGT1A3, QDPR, ACLY, DNAJB1, CSF2, RPS19, TRDN, HK2, PLA2G2A, ENO2,
GRP, MFN1, PTGES, COX4I1, PTGS1, CA7, FECH, IKBKB, GCK, PHB1, CA1, EPHX1, KDELR1, CA6, SHMT2, MYD88, ACP2, CA14, TNFRSF1A, F8, AGA, IDS, PPARGC1A, SCD, PSAP,
HGS, NPY, ENGASE, AHR, ATP6V0A1, HIF1A, CLN3, CA5B, MAVS, MYO5A, EIF5, GLDC, BDNF, CA5A, ARRB1, GRB2, CA8, ANXA2, ITGAM, GZMB, HSD17B6, PIK3C2A, VEGFA, NAT1, BCHE,
CA12, IMMT, PABPC1, MAPK3, IDH1, NLRP3, PLIN3, STXBP1, TKT, MRC1, ZHX2, YME1L1, MAPK14, HAO2, CA13, CMA1, HAO1, PTPN12, ME1, RPS14, HPRT1, ATIC, STING1, CDH1, ANXA7,
SYVN1, ACAA1, SULT1E1, CYGB, HBE1, CKM, RPS3, SLC2A1, TAT, MCOLN1, CASP4, LRP2, HSD17B4, VAMP3, TLR2, DCTN1, CXCL8, CAPN2, RNASE1, AMPH, FKBP4, NOTCH1, GNE, MMP9, FOXM1,
ADA, C5AR1, BACE1, SULT2A1, JAK2, CBS, KCNMA1, MYH6, DLL1, VIP, TUBA1A, ABCD1, HYOU1, FGF2, POLI, HLA-A, TWNK, TOMM40, PTPRD, SNORA29, SLC17A7, PTPN1, TYRP1, CTRL, ACO1,
HVCN1, CD68, IRF3, LDHA, NAPA, TPI1, CTSK, HEXD, CCL2, VIM, MBP, NAGLU, RAB5A, PPBP, ATP2A3, PPP1R15A, HLA-DMA, SLC4A1, PMEL, RPL32, CYBA, PLA2G6, NOD2, ATP7A, PEX14,
ARRB2, TPP1, EEF1A1P6, CST3, OPA1, SERPINA4, GSTP1, SDF4, NME2, MSH6, NDUFA5, EPHX2, DNM1, GSTM1, PGRMC1, MYBPC3, ERVW-1, CPE, PCNA, CYP1A2, NEDD4, CA9, ANXA1, PTGES3, SNAP91,
MGAT4C, DGUOK, SERPINA6, RPL5, STX4, NTS, PGK1, ANPEP, MARCHF7, IDE, RALA, MYLK, ATG16L1, ATP2C1, BIRC2, MBTPS1, NOX4, PVALB, CDKN1A, SYK, GP2, TRPC1, DBI, RPS2, SV2A,
CALB1, OGT, PF4, EIF2B5, SHBG, SERPINB1, MARCKS, GFER, PI3, RAB11A, KYAT1, ZP3, MDM2, DDX19B, AP2M1, ACAT1, ABCA1, PLG, EZR, ABCB1, EMP2, AFP, TIMM23, LDB3, CPB1,
FDXR, AKR1A1, EIF2S2, SRI, ITGA2, AP1M2, PLCG1, SLC35A2, FGF1, TTR, ARSB, RAB8A, LRRK2, ACSS2, TXN2, LOX, COASY, LCK, IL1A, OGG1, PNPT1, MGAT5, UCN, ALOX5, NGDN,
CHAT, SLC11A2, RGN, AQP2, PTPN3, NRF1, ARHGDIA, IGF2, SGSH, CD44, CDK2, MTTP, CHCHD4, ADSS2, ADRB2, AMFR, NPTX2, CRYAB, RPS12, RYR3, TST, MAN1B1, PTGES2, STX6, FABP4,
DNAJC5, HLA-C, SULT1A3, YKT6, F3, SRP19, CPT1A, PCLAF, CDK1, UQCRFS1, GHRH, NOD1, CYTH1, ALAD, DERL1, GJB2, EXOC3, NOS2, NNT, CLEC3A, ME2, SORD, IFNA1, PINK1, GNA11,
PPY, CLEC2B, CCNB1, RPL22, SPTA1, GNA15, RNH1, MMP2, RPS6KA1, BIRC3, NME4, HAMP, HMGB1, FCGRT, CDK4, CAMK2G, PLA2G10, TK1, HSPA9, CLEC10A, COMT, NR3C2, CHIT1, MYOM2, CYP3A4,
LDHB, TRPC3, SLC18A3, CASP6, DHODH, CLPP, ALAS1, NFE2L2, P2RY2, TOP1, SERPINB6, HADH, ACACB, EPOR, PLAT, SREBF2, OSBP, GSN, PPIA, CSTB, NEDD4L, PRDX3, PNP, H6PD, IGHV3-30,
GFAP, EHHADH, GLRX, FES, PRDX6, ATF3, CES1, CGB3, TYMP, NFAT5, CKMT1B, ADK, HSD17B1P1, TXNRD1, CGB8, RACK1, BCAP31, VAMP8, CGB5, CGB7, DPAGT1, PAM, UGCG, IAPP, SIL1,
FABP3, AK1, NME3, AIM2, REL, ALLC, SEC13, GALC, RPL7, NGB, CTNS, VPS35, SERPINA1, ERP29, ATG3, PRTN3, RBP1, KLHL27, XDH, STIM2, ERAP1, DCK, APOA1, EIF5B, TAP1,
PDHA1, GALNS, CD86, LGALS3, LPO, KLK3, MAN2B1, TIA1, CSNK2B, OAT, FOXO1, CSN3, TSKU, MOGS, DPP7, WFS1, F2R, TJP1, CHMP4A, TYMS, IGF1R, TMBIM6, SDHB, PRODH, GM2A,
AXIN1, GABARAP, PREP, RAB2A, GGT2P, UBE2H, NDC1, VDAC2, RAB3D, ALDH3A2, DCT, TYRO3, NAGA, SLC17A5, CD40, PENK, STX5, FYN, NLRC4, CTSE, ATP5IF1, PLIN5, HNF4A, CHKA, STK11,
PLAU, RPL13A, SNX1, TLR8, CAV3, GPR162, UNC13B, IMPDH1, VCAM1, ABCC8, RABEP1, ME3, ITGA2B, LGMN, AGO2, CKMT2, CEL, ANXA6, EXOC7, NDUFB11, CPA6, PTGDS, RPL3, OXSM, TFEB,
SH3GL2, HADHA, LPA, MAP3K5, RPH3A, B3GAT2, MSN, IL3, NUCLEOLIN, CD38, LYN, PTS, PDHX, SYCN, TCIRG1, NPPB, WIPI1, CRH, PDYN, KEAP1, ENTPD5, CSNK2A1, RPL4, BCR, SFTPC,
EXOC2, ATM, CST4, CD1D, BSN, HFE, ATP7B, SIRT5, BBC3, NOX1, RPTOR, PGF, DNAJC6, STAT1, SIRT4, EIF5A, TRPC6, SEL1L, TAFAZZIN, SRGN, CARS1, PRKD1, GLO1, ACAA2, CABIN1,
VDR, HDAC9, KCNJ11, SEC24B, G3BP1, SORT1, PKD1, PSMC6, PEX1, SLC26A4, UBTF, ALAS2, PLK4, SLC17A6, PPIB, PAOX, RPL10A, PTHLH, TRAF6, ASPH, CDIPT, CNTLN, PSEN2, SIRT2, MLPH,
SLN, MTR, CHMP4B, FBXO32, SRP9P1, SRP9, ANXA4, SERPINE2, FH, TRPV1, TNFRSF10B, IRS2, RPLP0, PDE4A, EPX, PEX2, CNR1, CYP20A1, CERT1, SDHC, NRAS, SCG5, PEX6, BDH1, EDNRA,
GYPE, LCT, TIMM44, ELAVL1, SPTAN1, FLOT1, PLD2, SFTPB, SLC25A20, CAMP, ASAH1, SYT2, RELA, CTTN, MTERF1, CASD1, EXOC6, GAD2, IDH3B, UVRAG, PGD, DGAT1, BPGM, AGTR1, MYOT,
GHRL, MSRA, SYN3, SDHD, ISCU, ADCYAP1, UBE2S, LARS1, SUCLG2, ABCD3, ACACA, SEPTIN7, RIPK1, INSIG1, FLNC, ABCA3, CKB, STX2, F2RL1, SURF1, HPS1, VAMP1, SMPD2, CYP2D6, MMUT,
PEX19, SYT7, SLC32A1, AKR1C1, EIF2AK1, CKMT1A, SLC2A2, RPS15, GET3, SAMM50, TBK1, RPN1, CLN6, LYST, YBX1, RHOB, LDHC, HMGA1, DNASE2, GSTT1, ACKR1, SLC6A7, IL10, ESR2, COQ9,
HSF1, COX6CP4, MLYCD, FLNA, EDEM1, RPS17, FKBP2, PROS1, AARS1, GSTT4, PDGFB, ABCD2, ENO1, SERPINC1, COX5A, DDX21, SCAP, ERO1A, MGST1, ACOX3, NCAM1, ST8SIA2, MYL2, NACA, USH2A,
UGP2, MME, ETFA, PKD2, PEX3, MTM1, CYLD, SAG, RPL10AP3, KARS1, SPAM1, RDX, FMN1, DDX6, TARDBP, SKAP2, PRDX1, FIG4, CDH2, CPT2, LCN2, CYP2D7, ASS1, HDAC6, UGGT1,
MFF, RPS8, OBSCN, MMD, OS9, CLCN3, TPMT, PDIA3, SYNJ1, HSPE1, IARS1, GLG1, HSD11B1, CAMK2B, AKR1C4, B4GALT6, MITF, PRDX4, LDHAL6A, DNAH9, HM13, CSH2, UGT1A6, CAPN3, CHRNA4,
SDHA, RPS10, P2RX7, MANBA, EHD1, MET, SLC25A4, EDNRB, IL2RA, ACTA1, MAPK1, CSH1, SYN2, LGALS4, PCNT, ANK2, ATP13A2, GK, GAL, CLN5, PEPD, FUS, IFI30, DHRS9, EDA,
ANLN, BAD, SRPRA, SLC25A27, RTN4, RPS5, PYCR1, DENR, RET, PFN1, GYPC, CPS1, MLANA, SERPINH1, DLST, ARG2, ERP44, DYNC1H1, TGM2, LALBA, HMBS, MVK, RIPK4, BCAT2, SGK1,
PHB2, RHOD, LIPA, SELE, ALDH1A1, PRDX2, ORAI3, PPOX, GRIA1, CLN8, PCSK9, PFN2, CLPB, GPT, AKT2, S100A9, UNC13A, ACSL1, SLC27A1, PIKFYVE, CORT, TRPC4, GNAQ, GCDH, IGKV1-17,
LATS1, SLC11A1, UNC93B1, MYBPC2, ADSL, HSPA1A, NBR1, PIK3R4, EIF2B1, IL4, AVPR2, RPS7, UBE2G2, OCLN, CYP11A1, GCLC, SNAPIN, PNLIP, AKAP13, AP2B1, BSCL2, CLINT1, RXRA, SEC63, RNASE3,
PXN, ATG4B, UROD, CSRP3, PIK3CA, GZMA, SLC25A3, RPL14, SRP72, PLD1, DUOX2, RB1, CXCL12, CAV2, RPS27A, CD80, NUMB, ADRB1, WNT3A, CYP11B2, CBR1, SV2B, NMT1, MYOD1, ACOX2,
ATL1, CIDEC, UBE2K, PGAM2, DUOX1, FLT1, NT5C2, SPX, ATP6V0A2, BCAT1, THY1, MGP, DAB2, GGA1, PIGR, AMACR, GH1, GLUD1, VTI1B, STX3, RPS18, TGM1, CD81, HLA-DRB1, MYC,
F5, MEFV, S100A8, MUC5B, BAG1, HAS1, RRBP1, CFD, MYH7, IKBKG, CNOT2, AKAP1, RNPEP, MAPK9, NME1-NME2, SI, APPL1, MPV17, PTBP1, DCP1A, SCO2, OPTN, MCM8, ENPEP, ATP2B2,
BCKDHA, C1QBP, MKNK1, FAM20C, FAAH, ZP2, SERPINE1, PCTP, ASNS, NPLOC4, GLRX2, B3GAT1, OCRL, AZU1, CD209, KIF5B, BCL10, LGALS1, H2AX, PEX16, IRGM, TFB2M, RPS18P12, AACS, ATG14,
SNCA, CALB2, APEH, FOXO3, IDH3A, P4HTM, CD19, STAM, CD40LG, BLOC1S6, EGR1, TES, CDK5, DNAH5, AGT, AMT, CHN2, ADH5, PGAM1, XPO1, SRP14, VDAC3, NPEPPS, PFN4, FADS2,
IDH3G, PNMT, ASGR2, GHR, ASGR1, NPM1, FBLL1, TNS1, EIF6, DCTN2, DAG1, MRM2, NFKBIB, STX7, CD9, ABCG2, SULT1B1, CDC25C, TPM3, RETN, PARK7, FDFT1, UBB, GGPS1, RAB27B,
CYP2A6, RASA1, SP6, TTPA, BGLAP, ERAP2, RPL12, NGFR, VPS4B, GNPTAB, PLK1, DNAH14, DNAH12, PPP1CA, LPIN1, RPS13, TRAF3, OPRM1, NLRX1, CUBN, STC1, NDUFS4, CCR5, SIRT7, VPS28,
BID, GPT2, FDPS, DCP2, RRM2B, DYSF, RNASEL, THOP1, MYO6, USE1, ALDH3A1, IFNB1, GGA3, STX16, STAB2, KCNA5, WAS, RB1CC1, DLAT, LRP6, SOD1, RIMS1, PTGIR, TPCN2, SERPINB8,
PAH, NEU1, ERLEC1, SYTL4, HMGA2, WASHC1, TALDO1, GPD2, GJB6, SPAG9, HLA-E, CTSZ, RPL29, SUOX, RPS26, SNHG12, TNFSF13B, RAB3B, SEC62, ITPA, ALDH1B1, NHERF1, CCL3, LEPR, PDHB,
MYBPC1, ACP1, CD59, MSTN, PPP1R12A, MNX1, SSBP1, RPL19, DDIT4, NACA3P, STS, ACAT2, HDC, CLTC, TXNIP, ACADVL, RPL10, HAND2, CSK, RPIA, APRT, CD46, NEU2, GZMM, CXCL10,
CRYGD, HPGD, DGAT2, MRS2, GABARAPL1, PCSK2, WASH7P, ECE1, TPP2, DNAJB9, ADCY10, ADM, SPHK1, RPL36, IRF7, SUMF2, HCCS, CD163, CHMP6, WASH6P, MCAT, TDO2, MUC1, HAX1, PIWIL1,
CBLIF, RAB32, RHD, SPP1, SEPTIN9, CBR3, MTHFD1L, DPYD, TMBIM4, PPP4C, RPL35A, BCS1L, SLC17A8, TRAC, MCFD2, TRPV4, FBXL20, SYT4, PDE5A, BANF1, ACADS, PHYH, SYT3, GDI2, SPG7,
MYB, STAU1, SULT1A2, GOLGA3, CTH, CHKB, H3-3B, H3-3A, CLCN5, CR1, GATA4, SAMHD1, OXCT1, TRIM37, NOS1, RALB, PRSS3, TAMALIN, PGM1, POLRMT, SLC9A6, RAB38, ATP6V0A4, PROS2P, SRP68,
PROK2, CD1B, CXCR4, PISD, TP53INP1, RDH11, EIF2AK2, PGC, GRM1, DICER1, CLIP1, CHPF, BST2, ACTN2, RPS24, ATP2B1, PPP2CA, NEU3, ETFDH, CYP7A1, H3-7, FKBP10, FIS1, GLRX5, HMGCS2,
CPOX, SLC25A16, VARS1, NR1H4, FADS1, JPH2, BBOX1, VPS29, RAP1A, ATP5F1E, GRIP1, TREH, GRIN2B, CYP2C9, MYOG, CDKN1B, GNLY, INSIG2, CSN2, TPO, FOLH1, BCKDK, NF1, CHMP2A, PROM1,
NADK, PPP1R14A, CYP11B1, NDUFS7, AGPS, GAPDHS, ABCB6, BNIP3L, PDIA6, FPR1, MYOC, CELSR3, ARHGAP1, COG8, KDR, STXBP3, AMPD1, ALDOA, MYO1G, RPS9, GANC, MALT1, GDNF

Gene set: cytoplasmic part
Any constituent part of the cytoplasm, all of the contents of a cell excluding the plasma membrane and nucleus, but including other subcellular structures. (Gene Ontology, GO_0044444)
